Gene list: regulation of actin filament bundle assembly
Species: Homo sapiens
Database: Harmonizome dataset GO Biological Process Annotations 2015
Description: Any process that modulates the frequency, rate or extent of the assembly of actin filament bundles. (Gene Ontology, GO_0032231)
Link: http://amigo.geneontology.org/amigo/term/GO:0032231
Set type: biological process

Genes (60):
ALMS1 APOA1 ARAP1 ARHGAP6 ARHGEF10 ARHGEF15 ASAP3 BAG4 BRAF CARMIL1 CCN2 DLC1 EPHA1 EVL FHOD1 GPR65 INPP5K ITGB1BP1 KISS1R LIMK1 MTOR MTSS1 MYOC NF2 NOX4
PAK1 PFN1 PFN2 PLEK PPFIA1 PPM1E PPM1F PRKN PTGER4 RAC1 RAPGEF3 RGCC RHOA ROCK1 ROCK2 S100A10 S1PR1 SDC4 SERPINF2 SFRP1 SHANK1 SHANK3 SLC9A1 SMAD3 SORBS3
SYNPO TAC1 TACR1 TACSTD2 TPM1 TSC1 VIL1 WASF2 WNT11 WNT4
